microRNA set: TAGLN2
Species: Homo sapiens
Database: miEAA, NPInter mature

microRNAs (82):
- hsa-miR-615-3p
- hsa-miR-133a-3p
- hsa-miR-639
- hsa-miR-589-3p
- hsa-miR-767-3p
- hsa-miR-324-3p
- hsa-miR-4328
- hsa-miR-103b
- hsa-miR-1184
- hsa-miR-3175
- hsa-miR-1972
- hsa-miR-148a-3p
- hsa-miR-887-3p
- hsa-miR-148b-3p
- hsa-miR-185-3p
- hsa-miR-2053
- hsa-miR-145-3p
- hsa-miR-619-3p
- hsa-miR-613
- hsa-miR-873-5p
- hsa-miR-876-3p
- hsa-miR-4268
- hsa-miR-556-3p
- hsa-miR-30c-1-3p
- hsa-miR-1304-5p
- hsa-miR-455-3p
- hsa-miR-1197
- hsa-miR-2110
- hsa-miR-93-3p
- hsa-miR-3185
- hsa-miR-4276
- hsa-miR-3194-5p
- hsa-miR-484
- hsa-miR-501-3p
- hsa-miR-338-3p
- hsa-miR-1275
- hsa-miR-30c-2-3p
- hsa-miR-4269
- hsa-miR-223-3p
- hsa-miR-214-3p
- hsa-miR-194-3p
- hsa-miR-575
- hsa-miR-1224-3p
- hsa-miR-2861
- hsa-miR-1-3p
- hsa-miR-569
- hsa-miR-1827
- hsa-miR-3155a
- hsa-miR-1207-3p
- hsa-miR-22-3p
- hsa-miR-3116
- hsa-miR-4271
- hsa-miR-3190-5p
- hsa-miR-133b
- hsa-miR-609
- hsa-miR-761
- hsa-miR-3202
- hsa-miR-1255b-5p
- hsa-miR-1301-3p
- hsa-miR-625-3p
- hsa-miR-107
- hsa-miR-650
- hsa-miR-206
- hsa-miR-1202
- hsa-miR-152-3p
- hsa-miR-221-3p
- hsa-miR-2052
- hsa-miR-15b-3p
- hsa-miR-3130-3p
- hsa-miR-4257
- hsa-miR-15a-3p
- hsa-miR-502-3p
- hsa-miR-1200
- hsa-miR-139-3p
- hsa-miR-3199
- hsa-miR-140-3p
- hsa-miR-103a-2-5p
- hsa-miR-7-2-3p
- hsa-miR-1913
- hsa-miR-4306
- hsa-miR-1255a
- hsa-miR-4327
